GO term: beta-catenin destruction complex assembly
Species: Sus scrofa
Database: Gene Ontology annotations
Description: The aggregation, arrangement and bonding together of a set of components to form a beta-catenin destruction complex.
Identifier: GO:1904885
Synonyms: APC-Axin-1-beta-catenin complex assembly; APC-Axin-1-beta-catenin complex formation; Axin-APC-beta-catenin-GSK3B complex assembly; Axin-APC-beta-catenin-GSK3B complex formation; BDC assembly; BDC formation
Parent terms: is a protein-containing complex assembly
Aspect: biological process
Evidence codes: IEA electronic annotation

Genes annotated directly (1):
- AXIN1 (axin 1): involved in, IEA
